Organism: Mus musculus
Source: Gene Ontology annotations
Aspect: molecular function
Evidence codes: IEA electronic annotation; ISO sequence orthology

Genes annotated directly (1):
- Aldh3a2 (aldehyde dehydrogenase family 3, subfamily A2): enables, IEA; ISO

GO term: long-chain-alcohol oxidase activity
Catalysis of the reaction: 2 long-chain alcohol + O2 = 2 long-chain aldehyde + 2 H2O.
Identifier: GO:0046577
Synonyms: fatty alcohol oxidase activity; long-chain fatty alcohol oxidase activity
Parent terms: is a oxidoreductase activity, acting on the CH-OH group of donors, oxygen as acceptor
